wound healing
Rattus norvegicus, Gene Ontology annotations

The series of events that restore integrity to a damaged tissue, following an injury.

Identifier: GO:0042060
Parent terms: is a response to wounding
Child terms with annotated genes: plasma membrane repair (25); wound healing involved in inflammatory response (14); blood coagulation (127); positive regulation of epithelial cell proliferation involved in wound healing (9); angiogenesis involved in wound healing (18); epiboly involved in wound healing (28)
Aspect: biological process
Evidence codes: IBA biological aspect of ancestor; IEA electronic annotation; IEP expression pattern; IGI genetic interaction; IMP mutant phenotype; ISO sequence orthology; ISS sequence or structural similarity

Genes annotated directly (18):
- Arhgef19 (Rho guanine nucleotide exchange factor 19): acts upstream of or within, ISO | involved in, IBA
- Dcbld2 (discoidin, CUB and LCCL domain containing 2): involved in, ISS; IBA; ISO
- Eppk1 (epiplakin 1): involved in, IBA; IEA; ISO
- Fgf10 (fibroblast growth factor 10): involved in, IBA; IEA; ISO
- Jag1 (jagged canonical Notch ligand 1): involved in, IEP PMID:11549580; IEA
- Jag2 (jagged canonical Notch ligand 2): involved in, IEP PMID:11549580; IEA
- Krt6c (keratin 6c): involved in, ISS
- Macf1 (microtubule-actin crosslinking factor 1): involved in, ISS; IBA; ISO
- Nf1 (neurofibromin 1): acts upstream of or within, ISO | involved in, ISS
- Nfatc1 (nuclear factor of activated T-cells 1): involved in, IMP PMID:18675800
- Notch2 (notch receptor 2): involved in, IEP PMID:11549580; IEA; ISO
- Notch3 (notch receptor 3): involved in, IEP PMID:11549580; IEA
- Npr2 (natriuretic peptide receptor 2): involved in, IMP PMID:26410366; IEA
- Nrp1 (neuropilin 1): involved in, IMP PMID:26410366
- Pak1 (p21 (RAC1) activated kinase 1): involved in, ISS; IEA; ISO
- Srf (serum response factor): involved in, IEA
- Tgfb2 (transforming growth factor, beta 2): involved in, ISS
- Tpm1 (tropomyosin 1): involved in, IGI PMID:17721995

Genes annotated directly: involved in, ISS; ISO (5):
Nog, Alox15, C20h6orf89, Tsku, Krt15

Genes annotated directly: acts upstream of or within, ISO (33):
Adam29, Cnn2, Ccm2l, Aqp1, Bnc1, Pecam1, Nlrp6, Ppard, Baiap2, Elk3, Itgb6, Scrib, Fkbp10, Pou2f3, Fgfr1op2, Ext1, Adamdec1, Celsr1, Sdc4, Map3k1, Fn1, Abcg2, Ptk7, B4galt1, Nbeal2,
Ppara, Fntb, Cx3cl1, Vangl2, Slc11a1, Drd5, Msx2, Grhl3

Genes annotated directly: involved in, IBA (4):
Dsp, Dst, Plec, Ppl

Genes annotated directly: involved in, ISO (15):
Cdkn1a Col3a1 Coro1b Eng Epb41l4b Erbb2 Fgf1 Hpse Igf1 Ins2 Mia3 Nrg1 Pdgfra Wnt5a Yap1

Genes annotated directly: involved in, IEA; ISO (4):
Smpd1, Myoz1, Gata4, Fgf2

Further genes annotated to more specific terms (202):
Chmp7, Hnf4a, Adam17, F11, Cfhr2, Pdia6, Rab27a, F8, Chmp2b, Fgl2, Chmp4c, Rhoa, Ndnf, Hbegf, Hif1a, Gp9, Rap2b, Wnt3a, Mrtfa, Cd34, Cfh, Plek, Rasa3, Cd83, Tor1a,
Syt7, Vegfa, Thbs1, Carmil2, Tubb1, Fermt3, Apoh, Tmeff2, Ptpn6, Entpd1, Gp1bb, Plet1, Mmrn1, Pparg, Mmp12, Chmp2a, Serpine2, Chmp3, Serpina10, Dysf, Lrrc25, Itgb3, Scnn1g, Scnn1b, P2ry1,
Adra2b, Lrg1, Pik3cb, Col5a1, F7, Adra2c, AABR07028902.1, Gpr4, Fgg, Angpt1, Mcam, Angptl6, Fzd7, Hrgl1, Axl, Cfhr2l1, Acvrl1, F2, Trim72, Ccdc92, Adipor2, Pdcd10, F13a1, Treml1, Pdia4,
Cldn1, Clec10a, Gna13, Lyst, Pdpn, Ajuba, Bloc1s4, Il10rb, Mertk, Slc6a4, Sytl4, Gla, Ano6, Cfhr4, F2r, Dtnbp1, Ets1, Arhgap35, Bloc1s3, Filip1l, Gas6, Wnt7a, Odam, Gp6, Tlr4,
Pdia2, P2rx1, F9, Adra2a, Pf4, Stxbp3, Arhgap24, Proc, F12, Fga, Cd40lg, Pard3, Hmox1, Cfhr1, Prcp, Mir222, Plg, Arl8b, Angptl4, F2rl2, Chmp1a, Proz, Chmp4b, Il1a, Fgb,
Tspan32, Jaml, Kdr, Cav3, F2rl1, Itga5, Mpig6b, Gata2, Vwf, Slc4a1, F13b, Cd151, Hps5, Fzd6, Hps4, Papss2, P2ry12, Hrg, Timp1, Gp5, Chmp1b, Shh, Fgl1, Pip5k1c, Flna,
Myof, Cd44, Dag1, F3, Gnas, Itpr3, Vkorc1, Angpt4, Fer1l5, Pear1, Angptl1, Gpx1, Serpind1, Entpd2, Myh10, Ube2m, Stxbp1, F5, Ddr1, C1galt1c1, Thbd, Pdia3, Ceacam1, Chmp5, Ptprj,
Rab3a, F2rl3, Comp, Myh9, Hps6, Tspan9, F10, Tyro3, Ctsg, Gp1ba, Ubash3b, Ppia, Slc7a11, Lnpk, Angptl7, Gata1, Angpt2, Syt11, Hgfac, Klkb1, Fbln1, Hps1, Ppial4d, Ano5, Angptl2,
Ap3b1, Chmp6
